Organism: Homo sapiens
Source: Enrichr library Reactome 2022
Set type: genes taking part in a curated pathway
Resource: https://reactome.org/download-data

Genes (9):
TGFA, EGFR, EREG, EPGN, AREG, BTC, PLCG1, EGF, HBEGF

Gene list: EGFR Interacts With Phospholipase C-gamma R-HSA-212718
